Organism: Xenopus laevis
Source: Gene Ontology annotations
Aspect: biological process
Evidence codes: IEA electronic annotation

Genes annotated directly (1):
- pex26.L (peroxisomal biogenesis factor 26 L homeolog): acts upstream of or within, IEA

GO term: protein import into peroxisome membrane
The targeting of proteins into the peroxisomal membrane. The process is not well understood, but both signals and mechanism differ from those involved in peroxisomal matrix protein import.
Identifier: GO:0045046
Synonyms: peroxisome membrane protein import; protein transport into peroxisome membrane
Parent terms: is a intracellular protein transport; is a peroxisomal membrane transport; is a protein localization to membrane; is a protein localization to peroxisome; is a establishment of protein localization to peroxisome; is a establishment of protein localization to membrane
